Chronic otitis media
Homo sapiens, Enrichr library DisGeNET

Set type: genes associated with a disease
Resource: https://www.disgenet.org

Genes (68):
PRKCD GP1BB WAS DNAL1 NFKB1 CD19 STAT3 KDM6A BLNK AK2 TNFSF12 FLII UFD1 HIRA VEGFA GTF2IRD1 LIMK1 PIK3R1 RREB1 DNAI1 FGFR2 TAP1 TGDS BTK MS4A1
TCF3 FMR1 WIPF1 CR2 IGLL1 TAP2 TBX1 IGHM TNFRSF13B SEC24C MUC4 NFKB2 ALMS1 CD79B ROR2 CHD7 MUC5B CD81 TAPBP DOCK8 JMJD1C FGFR3 NXN BAZ1B CD79A
ARVCF RFC2 ICOS RAI1 MYH9 TBL2 LRRC8A COMT GTF2I IQSEC2 ELN GATA2 DEAF1 RUNX2 CCL2 DNAAF2 CLIP2 TNFRSF13C
